# abnormal spleen marginal zone morphology

Organism: Mus musculus
Source: Mouse Genome Informatics, Mammalian Phenotype annotations of single-gene genotypes

any structural anomaly of the zone between the red and white pulp of the spleen containing numerous macrophages and lymphocytes, and a rich plexus of sinusoids supplied by white pulp arterioles carrying blood-borne antigens

Genes whose perturbation gives this phenotype (35):
- Adgrg3 (adhesion G protein-coupled receptor G3): Adgrg3<tm1Zgwg>/Adgrg3<tm1Zgwg> PMID:24113187
- Aglna: Aglna/?
- Aire (autoimmune regulator): Aire<tm1Pltn>/Aire<tm1Pltn> PMID:16709926
- Bcl2l11 (BCL2 like 11): Bcl2l11<tm1Sjk>/Bcl2l11<tm1Sjk> PMID:16055554
- Cdh17 (cadherin 17): Cdh17<tm1Ohn>/Cdh17<tm1Ohn> PMID:15688343
- Cdkn2b (cyclin dependent kinase inhibitor 2B): Cdkn2b<tm1Bbd>/Cdkn2b<tm1Bbd> PMID:10880462
- Cxcl13 (C-X-C motif chemokine ligand 13): Cxcl13<tm1Cys>/Cxcl13<tm1Cys> PMID:10917533
- Cyld (CYLD lysine 63 deubiquitinase): Cyld<tm1.1Awai>/Cyld<tm1.1Awai> PMID:17923499
- Dlk1 (delta like non-canonical Notch ligand 1): Dlk1<tm1Srba>/Dlk1<tm1Srba> PMID:18513163
- Dock10 (dedicator of cytokinesis 10): Dock10<tm1a(EUCOMM)Hmgu>/Dock10<tm1a(EUCOMM)Hmgu> PMID:25729399
- Dock11 (dedicator of cytokinesis 11): Dock11<tm1.1Mmar>/Dock11<tm1.1Mmar> PMID:25729399
- Eps15 (EGFR pathway substrate 15): Eps15<tm1Noff>/Eps15<tm1Noff> PMID:23226392
- Fen1 (flap structure specific endonuclease 1): Fen1<tm2Klng>/Fen1<tm2Klng> PMID:18559501
- Fzd9 (frizzled class receptor 9): Fzd9<tm1Uta>/Fzd9<tm1Uta> PMID:15572594
- H2-Ab1 (histocompatibility 2, class II antigen A, beta 1): H2-Ab1<b-tm1Doi>/H2-Ab1<b-tm1Doi> PMID:1909605
- Ighm (immunoglobulin heavy constant mu): Ighm<tm1Che>/Ighm<tm1Che> PMID:17899553
- Ikzf3 (IKAROS family zinc finger 3): Ikzf3<tm1Kge>/Ikzf3<tm1Kge> PMID:9806640
- Lta (lymphotoxin A): Lta/Tnf<tm1Eug>/Lta/Tnf<tm1Eug> PMID:8671586
- Ltb (lymphotoxin B): Ltb<tm1Kpf>/Ltb<tm1Kpf> PMID:9256477
- Malt1 (MALT1 paracaspase): Malt1<tm1Vmd>/Malt1<tm1Vmd> PMID:14576442
- Map3k14 (mitogen-activated protein kinase kinase kinase 14): Map3k14<tm1.2Gne>/Map3k14<tm1.2Gne> PMID:26116508
- Marco (macrophage receptor with collagenous structure): Marco<tm1Ktry>/Marco<tm1Ktry> PMID:16339556
- Mybl1 (Myb proto-oncogene like 1): Mybl1<tm1Epr>/Mybl1<tm1Epr> PMID:11207276
- Nfkb2 (nuclear factor of kappa light polypeptide gene enhancer in B cells 2, p49/p100): Nfkb2<tm1Sbn>/Nfkb2<tm1Sbn> PMID:9432973
- Notch2 (notch 2): Notch2<tm1Yha>/Notch2<+> PMID:12960298
- Pcsk1 (proprotein convertase subtilisin/kexin type 1): Pcsk1<tm1Dfs>/Pcsk1<tm1Dfs> PMID:22396549
- Prkcz (protein kinase C, zeta): Prkcz<tm1Jmos>/Prkcz<tm1Jmos> PMID:11684013
- Rhof (ras homolog family member F (in filopodia)): Rhof<tm1.2Dash>/Rhof<tm1.2Dash> PMID:25741038
- S1pr2 (sphingosine-1-phosphate receptor 2): S1pr2<tm1Ajml>/S1pr2<tm1Ajml> PMID:19903857
- Sh3bp2 (SH3-domain binding protein 2): Sh3bp2<tm1Rtpl>/Sh3bp2<tm1Rtpl> PMID:17283041
- Tlr8 (toll-like receptor 8): Tlr8<tm1Vlcg>/Tlr8<tm1Vlcg> PMID:20811154
- Tnf (tumor necrosis factor): Lta/Tnf<tm1Eug>/Lta/Tnf<tm1Eug> PMID:8671586
- Tnfsf11 (tumor necrosis factor (ligand) superfamily, member 11): Tnfsf11<tm1Ywc>/Tnfsf11<tm1Ywc> PMID:11085748
- Trex1 (three prime repair exonuclease 1): Trex1<tm1Tld>/Trex1<tm1Tld> PMID:15254239
- Trp53 (transformation related protein 53): Trp53<tm1Yjc>/Trp53<tm1Yjc> PMID:23166633

Further genes annotated to more specific terms (85):
- Nfkbib (nuclear factor of kappa light polypeptide gene enhancer in B cells inhibitor, beta)
- Nfkbid (nuclear factor of kappa light polypeptide gene enhancer in B cells inhibitor, delta)
- Dtx1 (deltex 1, E3 ubiquitin ligase)
- Fas (Fas cell surface death receptor)
- Hax1 (HCLS1 associated X-1)
- B3gnt5 (UDP-GlcNAc:betaGal beta-1,3-N-acetylglucosaminyltransferase 5)
- Ltbr (lymphotoxin B receptor)
- Syk (spleen tyrosine kinase)
- Cd79b (CD79B antigen)
- Wbp1l (WW domain binding protein 1 like)
- Cog6 (component of oligomeric golgi complex 6)
- Zc3h12c (zinc finger CCCH type containing 12C)
- Tnfrsf13b (tumor necrosis factor receptor superfamily, member 13b)
- Rela (Rela proto-oncogene, NFKB subunit)
- Birc3 (baculoviral IAP repeat-containing 3)
- Dock8 (dedicator of cytokinesis 8)
- Traf3ip2 (TRAF3 interacting protein 2)
- Npy1r (neuropeptide Y receptor Y1)
- Lrrc8a (leucine rich repeat containing 8A VRAC subunit A)
- Sfn (stratifin)
- Bach2 (BTB and CNC homology, basic leucine zipper transcription factor 2)
- Igh (immunoglobulin heavy chain complex)
- Pld4 (phospholipase D family member 4)
- Gapt (Grb2-binding adaptor, transmembrane)
- Arhgef1 (Rho guanine nucleotide exchange factor 1)
- Fcmr (Fc fragment of IgM receptor)
- Siglec1 (sialic acid binding Ig-like lectin 1, sialoadhesin)
- Sh2d3c (SH2 domain containing 3C)
- Mfng (MFNG O-fucosylpeptide 3-beta-N-acetylglucosaminyltransferase)
- Card11 (caspase recruitment domain family, member 11)
- Lyn (Lyn proto-oncogene, Src family tyrosine kinase)
- Rras2 (RAS oncogene related 2)
- Fli1 (Fli1 proto-oncogene, ETS transcription factor)
- Nedd9 (neural precursor cell expressed, developmentally down-regulated gene 9)
- Tbrg1 (transforming growth factor beta regulated gene 1)
- Fnip1 (folliculin interacting protein 1)
- Sharpin (SHANK-associated RH domain interacting protein)
- Dock2 (dedicator of cyto-kinesis 2)
- Il2rb (interleukin 2 receptor, beta chain)
- Ackr3 (atypical chemokine receptor 3)
- Mtor (mechanistic target of rapamycin kinase)
- Dph6 (diphthamine biosynthesis 6)
- Nfkbia (nuclear factor of kappa light polypeptide gene enhancer in B cells inhibitor, alpha)
- St6gal1 (beta galactoside alpha 2,6 sialyltransferase 1)
- Wipf1 (WAS/WASL interacting protein family, member 1)
- Igh-J (immunoglobulin heavy chain, joining region)
- Rgs1 (regulator of G-protein signaling 1)
- Cr2 (complement receptor 2)
- Blnk (B cell linker)
- Stk4 (serine/threonine kinase 4)
- Irf8 (interferon regulatory factor 8)
- Git2 (GIT ArfGAP 2)
- Bcl10 (B cell leukemia/lymphoma 10)
- Was (Wiskott-Aldrich syndrome)
- Nkx2-3 (NK2 homeobox 3)
- Sppl2a (signal peptide peptidase like 2A)
- Cd22 (CD22 antigen)
- Pdia6 (protein disulfide isomerase associated 6)
- Ptpn2 (protein tyrosine phosphatase, non-receptor type 2)
- Pnp (purine-nucleoside phosphorylase)
- Gm5544 (predicted gene 5544)
- Sash3 (SAM and SH3 domain containing 3)
- Kdelr1 (KDEL (Lys-Asp-Glu-Leu) endoplasmic reticulum protein retention receptor 1)
- Foxp3 (forkhead box P3)
- Cd79a (CD79A antigen (immunoglobulin-associated alpha))
- Lair1 (leukocyte-associated Ig-like receptor 1)
- Bcl3 (B cell leukemia/lymphoma 3)
- Zeb1 (zinc finger E-box binding homeobox 1)
- Magt1 (magnesium transporter 1)
- Tlr7 (toll-like receptor 7)
- Maml1 (mastermind like transcriptional coactivator 1)
- Cd72 (CD72 antigen)
- Tnfrsf13c (tumor necrosis factor receptor superfamily, member 13c)
- Unc93b1 (unc-93 homolog B1, TLR signaling regulator)
- Apoe (apolipoprotein E)
- Nfkb1 (nuclear factor of kappa light polypeptide gene enhancer in B cells 1, p105)
- Son (Son DNA binding protein)
- Ptprj (protein tyrosine phosphatase receptor type J)
- Tnfsf13b (tumor necrosis factor (ligand) superfamily, member 13b)
- Parp14 (poly (ADP-ribose) polymerase family, member 14)
- Mirc14
- Myoz1 (myozenin 1)
- Pik3cd (phosphatidylinositol-4,5-bisphosphate 3-kinase catalytic subunit delta)
- Arid3a (AT-rich interaction domain 3A)
- Prkcd (protein kinase C, delta)

Identifier: MP:0002362
Synonyms: abnormal splenic marginal zone morphology
Parent terms: is a abnormal spleen white pulp morphology
Child terms with annotated genes: abnormal marginal zone B cell morphology (100); absent spleen marginal zone (10); abnormal spleen marginal zone macrophage morphology (4)
